Organism: Gallus gallus
Source: Gene Ontology annotations
Aspect: cellular component
Evidence codes: IBA biological aspect of ancestor; IEA electronic annotation

Genes annotated directly (2):
- FANCI (Fanconi anemia complementation group I): part of, IBA; IEA
- BRCA1: part of, IBA; IEA

Genes annotated directly: part of, IEA (13):
- A0A8V0XL70
- ASCC2 (activating signal cointegrator 1 complex subunit 2)
- ASCC3 (activating signal cointegrator 1 complex subunit 3)
- ATM (ATM serine/threonine kinase)
- BRCA2
- FANCD2 (Fanconi anemia complementation group D2)
- FIGNL1 (fidgetin like 1)
- FIRRM (FIGNL1 interacting regulator of recombination and mitosis)
- KDM1A (lysine demethylase 1A)
- PALB2 (partner and localizer of BRCA2)
- PHF21A (PHD finger protein 21A)
- SGF29 (SAGA complex associated factor 29)
- TP53BP1 (tumor protein p53 binding protein 1)

Further genes annotated to more specific terms (8):
XRCC6, DCLRE1C, XRCC4, NHEJ1, XRCC5, LIG4, PAXX, PRKDC

GO term: DNA repair complex
A protein complex involved in DNA repair processes including direct reversal, base excision repair, nucleotide excision repair, photoreactivation, bypass, double-strand break repair pathway, and mismatch repair pathway.
Identifier: GO:1990391
Synonyms: DNA damage repair complex
Parent terms: is a catalytic complex
Child terms with annotated genes: nonhomologous end joining complex (8)
